Organism: Homo sapiens
Source: Harmonizome dataset GeneRIF Biological Term Annotations
Set type: biological term
Association: gene-biological term associations from literature-supported statements describing functions of genes
Measurement: association by literature curation

Genes (112):
AGTR2, AKT1, ALK, AMPD2, ANGPT1, APOD, APOE, APP, ASCL1, ATF4, ATOH7, BCL2L1, BDNF, BMP6, BRCA2, BTRC, CDH2, CDK6, CDKN1A, CEND1, CHAC1, CHD5, CNTF, CNTN1, CRH,
CSF3, CXCL12, CXCR4, DAB1, DISC1, DIXDC1, DNMT3B, DRD2, DRD3, EGF, EIF4E, EIF4ENIF1, ELP3, ERCC6, FABP7, FAM177A1, FGF10, FGF2, FGF3, FGFR1, FGFR2, FLNA, FMR1, GJA1, GSK3B,
GSX2, HAND2, HDAC2, HES6, HIF1AN, HIPK2, HTT, IFNG, IGF1, IGF2, IL1B, IL4, KCNK2, KDM6B, KDR, MAPK7, MAPT, MDK, METRN, NCAM1, NDE1, NEO1, NEWENTRY, NOTCH1, NPAS3,
NPY, NR1H2, NR1H3, NR2E1, NR4A2, NRP1, NRP2, NUMB, PALB2, PARP3, PAX6, PHOX2B, PITX3, PPM1D, PSEN1, PTPN11, RELN, REST, SGK1, SIRT1, SLC6A4, SMAD3, SNAP25, SNCA, SOCS1,
SOX2, STAT3, TGFB1, TP53, TUBB, UCHL1, VEGFC, VEGFD, WDR62, WNT3A, XRCC1, YWHAE

Gene list: neurogenesis
Generation of cells within the nervous system. (Gene Ontology, GO_0022008)
